Relations of Homo sapiens DNAH1 in curated interaction databases, through Pathway Commons

DNAH1 interacts with AGR2 (BioGRID) [PMID 30575818]; APP (IntAct) [PMID 16049941]; H2AZ1 (IntAct/BioGRID) [PMID 30021884]; H2BC12L (IntAct/BioGRID) [PMID 30021884]; H2BC9 (IntAct/BioGRID) [PMID 30021884]; HNRNPL (BioGRID) [PMID 28611215]; HNRNPU (IntAct/BioGRID) [PMID 30021884]; MAP2K1 (BioGRID) [PMID 27684187]; NINL (BioGRID) [PMID 26485645]; OBSL1 (BioGRID) [PMID 31343991].